respiratory gaseous exchange
Homo sapiens, miEAA, miRPathDB GO Biological process mature

microRNAs (1):
- hsa-miR-199a-5p
